GDP-dissociation inhibitor binding
Mus musculus, Gene Ontology annotations

Binding to a GDP-dissociation inhibitor protein.

Identifier: GO:0051021
Synonyms: GDI binding
Parent terms: is a protein binding
Child terms with annotated genes: Rho GDP-dissociation inhibitor binding (4)
Aspect: molecular function
Evidence codes: ISO sequence orthology

Genes annotated directly (3):
- Rab10 (RAB10, member RAS oncogene family): enables, ISO
- Rab5a (RAB5A, member RAS oncogene family): enables, ISO
- Rab3a (RAB3A, member RAS oncogene family): enables, ISO

Further genes annotated to more specific terms (4):
Hsp90aa1 Rhoa Plxnb3 Rac1
